Organism: Caenorhabditis elegans
Source: WormEnrichr library GO Biological Process 2018
Set type: genes annotated to a Gene Ontology biological process

Genes (18):
- apr-1 (Adenomatous polyposis coli protein;Adenomatous polyposis coli protein-related protein 1)
- dsh-2 (DiSHevelled related)
- elt-7 (Transcription factor elt-7)
- end-1 (GATA-type domain-containing protein)
- end-3 (GATA-type domain-containing protein)
- lit-1 (Serine/threonine kinase NLK)
- med-1 (GATA-type domain-containing protein)
- med-2 (GATA-type domain-containing protein)
- mig-14 (Protein wntless homolog)
- mig-5 (Segment polarity protein dishevelled homolog mig-5)
- mom-1 (Protein-serine O-palmitoleoyltransferase porcupine)
- mom-2 (Protein mom-2)
- mom-4 (Mitogen-activated protein kinase kinase kinase mom-4)
- mom-5 (Protein mom-5)
- skn-1 (BZIP domain-containing protein;Protein skinhead-1)
- src-1 (Tyrosine protein-kinase src-1)
- tap-1 (TGF-beta-activated kinase 1 and MAP3K7-binding protein 1)
- wrm-1 (Armadillo repeat-containing protein wrm-1)

Set: endodermal cell fate commitment (GO:0001711)
